rapadilino syndrome
Rattus norvegicus, Rat Genome Database disease ontology annotations

A syndrome that is characterized by radial ray defect, patellae hypoplasia, cleft palate, diarrhea, dislocated joints, limb malformations, long nose and normal intelligence, has material basis in homozygous or compound heterozygous mutation in the DNA helicase gene RECQL4 on chromosome 8q24.

Identifier: DOID:0050774
Synonyms: radial and patellar aplasia; radial and patellar hypoplasia
Parent terms: is a autosomal recessive disease; is a atrial heart septal defect; is a Rothmund-Thomson syndrome; is a Congenital Limb Deformities; is a Dwarfism
Evidence codes: ISO sequence orthology

Genes annotated directly (1):
- Recql4 (RecQ like helicase 4): ISO from CTD; ISO from OMIM; ISO from ClinVar PMID:10319867
